Relations of Homo sapiens KIF1C in curated interaction databases, through Pathway Commons

KIF1C interacts with ACTR3 (BioGRID) [PMID 34079125]; AGAP1 (IntAct/BioGRID) [PMID 27173435]; AGPS (BioGRID) [PMID 34079125]; ANKRD34A (IntAct/BioGRID) [PMID 27173435]; ANXA7 (BioGRID) [PMID 26496610]; BCAR1 (IntAct) [PMID 28007913]; BMI1 (IntAct) [PMID 34316702]; CALM1 (BioGRID) [PMID 33961781, 35271311]; CALM2 (BioGRID) [PMID 33961781, 35271311]; CALM3 (BioGRID) [PMID 33961781, 35271311]; CAMSAP2 (IntAct/BioGRID) [PMID 27173435]; CASC3 (BioGRID) [PMID 33961781]; CBY1 (IntAct/BioGRID) [PMID 27173435]; CCDC9 (BioGRID) [PMID 33961781]; CDC25B (IntAct/BioGRID) [PMID 27173435]; CDC25C (IntAct/BioGRID) [PMID 27173435]; CDK16 (IntAct/BioGRID) [PMID 27173435]; CEP170 (DIP) [PMID 20386726]; CGN (IntAct/BioGRID) [PMID 27173435]; CLASP2 (DIP) [PMID 20386726]; CSDE1 (IntAct/BioGRID) [PMID 29395067, 36931259]; CSN1S1 (IntAct) [PMID 36931259]; CSNK2A1 (HPRD) [PMID 10559254]; CSNK2A2 (HPRD) [PMID 10559254]; CUL7 (BioGRID) [PMID 31343991].
KIF1C interacts with DCLK1 (IntAct/BioGRID) [PMID 27173435]; DENND1A (IntAct/BioGRID) [PMID 27173435]; DENND4C (IntAct/BioGRID) [PMID 27173435]; DES (BioGRID) [PMID 33961781]; EFTUD2 (BioGRID) [PMID 28515276]; EIF4A1 (BioGRID) [PMID 29395067]; EIF4E2 (IntAct/BioGRID) [PMID 27173435]; EPB41L3 (IntAct/BioGRID) [PMID 26496610]; EVI5 (DIP) [PMID 20386726]; FAM110B (IntAct/BioGRID) [PMID 27173435]; FAM120A (IntAct) [PMID 36931259]; FAM53C (IntAct/BioGRID) [PMID 27173435]; FBXW7 (BioGRID) [PMID 33658012]; FUBP3 (IntAct) [PMID 36931259]; G3BP2 (IntAct) [PMID 36931259]; GIGYF1 (IntAct/BioGRID) [PMID 27173435]; GIGYF2 (IntAct/BioGRID) [PMID 27173435]; GSPT2 (BioGRID) [PMID 33961781]; HADHA (IntAct/BioGRID) [PMID 30021884]; HDAC4 (IntAct/BioGRID) [PMID 27173435]; HNRNPH1 (BioGRID) [PMID 26760575]; HOOK1 (BioGRID) [PMID 28718761]; HOOK3 (IntAct/BioGRID) [PMID 28718761, 31217419, 33961781, 36931259]; HSPA8 (IntAct/BioGRID) [PMID 26496610]; HSPA9 (IntAct) [PMID 36931259].
KIF1C interacts with IFI27L1 (BioGRID) [PMID 33961781]; IGF2BP1 (IntAct) [PMID 36931259]; ILF2 (BioGRID) [PMID 33961781]; INO80B (BioGRID) [PMID 28561026]; INPP5E (IntAct/BioGRID) [PMID 27173435]; INTS7 (IntAct/BioGRID) [PMID 26496610]; KCTD3 (IntAct/BioGRID) [PMID 27173435]; KIF13B (IntAct/BioGRID) [PMID 27173435, 33961781, 36931259]; KIF1A (BioGRID) [PMID 33961781]; KIF1B (IntAct/DIP/BioGRID) [PMID 20386726, 29395067, 33961781, 36931259]; KIFBP (IntAct/BioGRID) [PMID 28514442, 33961781]; KRT19 (BioGRID) [PMID 34079125]; KSR1 (IntAct/BioGRID) [PMID 27173435]; LAMC3 (BioGRID) [PMID 21988832]; LIMA1 (IntAct/BioGRID) [PMID 27173435]; LINC02910 (BioGRID) [PMID 33961781]; LRFN1 (IntAct/BioGRID) [PMID 27173435]; LYST (IntAct/BioGRID) [PMID 26496610]; MAGI1 (IntAct/BioGRID) [PMID 27173435]; MAP3K21 (IntAct/BioGRID) [PMID 27173435]; MAPKAP1 (IntAct/BioGRID) [PMID 27173435]; MAPRE3 (BioGRID) [PMID 34079125]; MAPT (IntAct) [PMID 26402096]; MAST3 (IntAct/BioGRID) [PMID 27173435]; MKNK1 (IntAct/BioGRID) [PMID 26496610].
KIF1C interacts with MMGT1 (IntAct/BioGRID) [PMID 26496610]; MOV10 (BioGRID) [PMID 29395067]; MYH9 (DIP) [PMID 20386726]; MYO1A (IntAct/BioGRID) [PMID 26496610]; MYO1C (DIP) [PMID 20386726]; NADK (IntAct/BioGRID) [PMID 27173435]; NAP1L1 (IntAct) [PMID 36931259]; NAP1L4 (IntAct) [PMID 36931259]; NBEAL1 (IntAct/BioGRID) [PMID 26496610]; NCBP3 (IntAct) [PMID 32960270]; NF1 (IntAct/BioGRID) [PMID 27173435]; NUP93 (DIP) [PMID 20386726]; PAIP1 (BioGRID) [PMID 33961781]; PCYOX1 (IntAct/BioGRID) [PMID 30021884]; PHLDB2 (DIP) [PMID 20386726]; PINK1 (BioGRID) [PMID 31300519]; PLEKHA4 (BioGRID) [PMID 31091453]; POLR2G (IntAct/BioGRID) [PMID 26496610]; PPM1H (IntAct/BioGRID) [PMID 27173435]; PRDM5 (IntAct/BioGRID) [PMID 28514442]; PRP4K (IntAct/BioGRID) [PMID 26496610]; PRRC2A (IntAct) [PMID 36931259]; PSENEN (BioGRID) [PMID 33961781]; PTPN21 (BioGRID/HPRD) [PMID 9685376, 31217419]; PURB (IntAct) [PMID 36931259].
KIF1C interacts with RAB6A (IntAct) [PMID 20360680]; RAN (IntAct/BioGRID) [PMID 26496610]; RANBP2 (DIP) [PMID 20386726]; RANGAP1 (DIP) [PMID 20386726]; RASAL2 (IntAct/BioGRID) [PMID 27173435]; RIGI (BioGRID) [PMID 32513696]; RMC1 (IntAct/BioGRID) [PMID 33144569]; ROBO2 (IntAct/BioGRID) [PMID 26496610]; RPL5 (IntAct) [PMID 36931259]; RTKN (IntAct/BioGRID) [PMID 27173435]; RYBP (IntAct) [PMID 34316702]; S100P (BioGRID) [PMID 33961781]; SFN (IntAct) [PMID 36931259]; SH3PXD2A (IntAct/BioGRID) [PMID 27173435]; SIPA1L1 (IntAct/BioGRID) [PMID 27173435]; SLC25A3 (IntAct) [PMID 36931259]; SRGAP2 (IntAct/BioGRID) [PMID 27173435]; SRSF12 (IntAct/BioGRID) [PMID 27173435]; SRSF7 (BioGRID) [PMID 33961781]; STAU1 (BioGRID) [PMID 23125841]; SYDE1 (IntAct/BioGRID) [PMID 27173435]; SYNCRIP (IntAct) [PMID 36931259]; TDRD3 (IntAct) [PMID 36931259]; TESK2 (IntAct/BioGRID) [PMID 27173435]; THOC1 (IntAct/BioGRID) [PMID 26496610].
KIF1C interacts with THOC2 (IntAct/BioGRID) [PMID 26496610]; THOC5 (IntAct/BioGRID) [PMID 26496610]; TIAM1 (IntAct/BioGRID) [PMID 27173435]; TMOD1 (BioGRID) [PMID 34079125]; TNRC6A (IntAct) [PMID 36931259]; TP53 (BioGRID) [PMID 32807901]; TRIM25 (BioGRID) [PMID 29117863]; TSC1 (IntAct/BioGRID) [PMID 21653829]; UBE2N (IntAct/BioGRID) [PMID 26496610]; UPF1 (IntAct) [PMID 36931259]; USP21 (IntAct/BioGRID) [PMID 27173435]; UTY (IntAct/BioGRID) [PMID 26496610]; VIRMA (BioGRID) [PMID 29507755]; VPS33A (BioGRID) [PMID 29778605]; YTHDF1 (IntAct) [PMID 36931259]; YTHDF2 (IntAct) [PMID 36931259]; YTHDF3 (IntAct/BioGRID) [PMID 29395067, 36931259]; YWHAB (IntAct/BioGRID/HPRD) [PMID 10559254, 24255178, 28514442, 33961781, 35271311]; YWHAE (IntAct/BioGRID/HPRD) [PMID 10559254, 17979178, 19608861, 21988832, 30217970, 35271311 and 1 more]; YWHAG (IntAct/BioGRID/HPRD) [PMID 10559254, 28514442, 33961781, 35271311, 36931259]; YWHAH (IntAct/BioGRID) [PMID 17979178, 28514442, 33961781, 35271311, 36931259]; YWHAQ (IntAct/BioGRID) [PMID 21988832, 28514442, 33961781, 36931259]; YWHAZ (IntAct/BioGRID/HPRD) [PMID 10559254, 21988832, 28514442, 35271311, 36931259]; ZBTB21 (IntAct/BioGRID) [PMID 27173435]; ZC3H11A (BioGRID) [PMID 33961781].
KIF1C interacts with ZNF346 (BioGRID) [PMID 33961781]; ZNF638 (IntAct/BioGRID) [PMID 27173435]; ZRANB1 (BioGRID) [PMID 35944360].